Disease: dilated cardiomyopathy 1H
Species: Xenopus tropicalis
Database: Alliance of Genome Resources disease annotations
Description: A dilated cardiomyopathy that has material basis in variation in the chromosome region 2q14-q22.
Identifier: DOID:0110429
Synonyms: CMD1H; dilated cardiomyopathy with conduction defect
Parent terms: is a monogenic disease; is a dilated cardiomyopathy
Evidence codes: IEA electronic annotation

Associated genes (7):
- aifm1 (apoptosis inducing factor, mitochondria associated 1): marker via orthology, IEA based on AIFM1 (Hsa)
- mhc2-daa (major histocompatibility complex, class II, DA alpha): implicated via orthology, IEA based on HLA-DQA1 (Hsa)
- slc25a4 (solute carrier family 25 member 4): implicated via orthology, IEA based on SLC25A4 (Hsa)
- cyp11b1 (cytochrome P450 family 11 subfamily B member 1): implicated via orthology, IEA based on CYP11B2 (Hsa)
- trpc5 (transient receptor potential cation channel, subfamily C, member 5): marker via orthology, IEA based on TRPC5 (Hsa)
- mhc2-dab (major histocompatibility complex, class II, DA beta): implicated via orthology, IEA based on HLA-DQB1 (Hsa)
- tnf (tumor necrosis factor): marker via orthology, IEA based on TNF (Hsa)
